Gm13830
Mus musculus, miEAA, NPInter mature

microRNAs (11):
mmu-miR-181b-5p mmu-miR-181d-5p mmu-miR-452-3p mmu-miR-362-5p mmu-miR-324-5p mmu-miR-329-3p mmu-miR-486a-5p mmu-miR-181c-5p mmu-miR-493-3p mmu-miR-99a-5p mmu-miR-181a-5p
